Set: carboxylic ester hydrolase activity (GO:0052689)
Species: Danio rerio
Database: FishEnrichr library GO Molecular Function 2018
Set type: genes annotated to a Gene Ontology molecular function

Genes (51):
lyplal1, abhd6b, rpe65a, ddhd2, pnpla7b, rgn, lypla2, abhd8b, si:dkey-177p2, dtd1, si:ch211-71n6, pon2, pgap1, si:ch73-55i23, cel.1, pnpla7a, pon3.1, mgll, enpp2, pla2g7, zgc:101699, pnpla2, notum2, pgls, pnpla6,
rpe65b, abhd2b, ppme1, pnpla3, si:ch211-93f2, pla2g4f, abhd2a, ptrh1, ces2a, abhd6a, abhd12, abhd3, pon1, si:ch211-275j6, notum1a, ptrh2, lypla1, abhd8a, notum1b, rpe65c, pla2g4ab, pla2g4aa, dtd2, si:ch211-214p16, si:dkey-19e4,
abhd4
